# Energy dependent regulation of mTOR by LKB1-AMPK

Organism: Homo sapiens
Source: Harmonizome dataset Reactome Pathways 2014
Set type: pathway

Genes (17):
CAB39, CAB39L, PPM1A, PRKAA1, PRKAA2, PRKAB1, PRKAB2, PRKAG1, PRKAG2, PRKAG3, RHEB, RPTOR, STK11, STRADA, STRADB, TSC1, TSC2

Link: http://www.reactome.org/PathwayBrowser/#/R-HSA-380972
